Cell type: Deep crypt secretory cell, Caecum
Species: Mus musculus
Database: CellMarker 2.0
Papers: Defining the early stages of intestinal colonisation by whipworms. Nature communications 2022 (PMID 35365634)
Tissue: Caecum
Condition: normal

Marker genes (3):
- Ascl2 (achaete-scute family bHLH transcription factor 2): experiment (PMID 35365634)
- Muc2 (mucin 2): experiment (PMID 35365634)
- Reg4 (regenerating islet-derived family, member 4): experiment (PMID 35365634)
